Gene set: peduncular (caudal) hypothalamus
Species: Mus musculus (genes given as human orthologs)
Database: Harmonizome dataset Allen Brain Atlas Adult Mouse Brain Tissue Gene Expression Profiles
Set type: tissue
Association: gene-tissue associations by differential expression of gene across tissues
Measurement: gene expression by in situ hybridization

High expression (28):
VMO1 HCRT PMCH ITGB6 SLC12A4 C6orf15 VASH2 GHRHR TRHR FEZF1 LY96 KRT31 KRT8 OTOP3 TENT5A EPPIN-WFDC6 NR5A1 PNCK FRMPD2 JAG1 GALNT5 CPA3 NENF RPN2 PLAGL1
POLDIP3 OXT ADRA2A

Low expression (104):
MAGEB5, PTGER3, IRF4, TMBIM4, INIP, TTC9B, CACTIN, AMBP, LRRC8B, HAL, AOC3, TMEM220, CIP2A, TRIM10, CSTA, POLH, GRAMD2A, GCFC2, C4orf17, C8G, UMODL1, PKD1L3, GP9, OGG1, MYO15A,
CEL, HSD3B1, NMRK2, ZNHIT2, OR13J1, LDLRAD3, FCER1A, CLEC16A, IL5RA, EGLN3, OMD, FXYD4, TRIM8, TRMT61A, ZNF800, RNF20, RASEF, ZNF367, COX18, NXT2, MBD5, ANKEF1, MXD1, TAS2R4, ERICH6,
BRSK2, GIPR, GTSF1L, LIF, LIG4, KRT82, SELENOI, LY6G5C, TATDN3, ANGPTL4, ITGA9, GPR180, APCS, OTC, R3HDML, CD207, CCL1, INTU, METTL4, HNRNPR, YBX2, GLT1D1, GTF2A1, AMBN, NT5C1A,
POLL, MYCT1, KRT35, FOXA3, PACSIN3, GMPPB, ADAM18, SGO1, RAD51C, DGKE, OSM, DDX49, UBE2E1, DDX19A, BLZF1, TAS1R2, KBTBD12, RTP1, SEPHS1, CCL3L3, CLEC4A, IFT70B, TBC1D30, MRO, SLX4IP,
YPEL1, CLDN14, CLEC5A, GINS3
